Organism: Canis lupus familiaris
Source: Gene Ontology annotations
Aspect: biological process
Evidence codes: IBA biological aspect of ancestor; IEA electronic annotation

Genes annotated directly (1):
- EOMES (eomesodermin): involved in, IBA; IEA

GO term: CD8-positive, alpha-beta T cell differentiation involved in immune response
The process in which an antigenically naive CD8-positive, alpha-beta T cell acquires the specialized features of an effector, regulatory, or memory T cell as part of an immune response. Effector T cells include cells which provide T cell help or exhibit cytotoxicity towards other cells.
Identifier: GO:0002302
Parent terms: is a alpha-beta T cell activation involved in immune response; is a T cell differentiation involved in immune response; is a CD8-positive, alpha-beta T cell differentiation
